metanephric renal vesicle morphogenesis
Rattus norvegicus, Gene Ontology annotations

The process in which the anatomical structures of the metanephric renal vesicle are generated and organized. The renal vesicle is the primordial structure of the metanephric nephron epithelium, and is formed by the condensation of mesenchymal cells.

Identifier: GO:0072283
Parent terms: is a renal vesicle morphogenesis; part of metanephric nephron morphogenesis
Child terms with annotated genes: mesenchymal to epithelial transition involved in metanephros morphogenesis (7); metanephric renal vesicle formation (4)
Aspect: biological process
Evidence codes: IEA electronic annotation; ISO sequence orthology

Genes annotated directly (1):
- Lhx1 (LIM homeobox 1): involved in, IEA; ISO

Further genes annotated to more specific terms (9):
- Pax2 (paired box 2)
- Smo (smoothened, frizzled class receptor)
- Gdnf (glial cell derived neurotrophic factor)
- Fmn1 (formin 1)
- Sall1 (spalt-like transcription factor 1)
- Six2 (SIX homeobox 2)
- Pax8 (paired box 8)
- Kif26b (kinesin family member 26B)
- Grem1 (gremlin 1, DAN family BMP antagonist)
